KEGG_MEDICUS_PATHOGEN_SARS_COV_2_NSP1_TO_TRANSLATION_INITIATION
Homo sapiens, MSigDB 2026.2.Hs, KEGG MEDICUS pathways

Pathway Definition from KEGG: nsp1 -| 40S. SARS-CoV-2 nsp1 to translation initiation. Pathway ID: N01318. Pathway type: Pathogen. Pathway class: nt06171 SARS coronavirus 2 (SARS-CoV-2).

Exact source: N01318

Members (34):
FAU, RPS10, RPS11, RPS12, RPS13, RPS14, RPS15, RPS15A, RPS16, RPS17, RPS18, RPS19, RPS2, RPS20, RPS21, RPS23, RPS24, RPS25, RPS26, RPS27, RPS27A, RPS28, RPS29, RPS3, RPS3A,
RPS4X, RPS4Y1, RPS4Y2, RPS5, RPS6, RPS7, RPS8, RPS9, RPSA
